CTCF OLFACTORYBULB MM9
Mus musculus (genes given as human orthologs), ChEA3, ENCODE ChIP-seq library

Content: genes bound by the factor in one ENCODE ChIP-seq experiment

Putative targets (1727):
AAAS, AADAT, AAMDC, AARS2, ABCA2, ABCA3, ABCB4, ABCD4, ABCG1, ABHD14A, ABHD5, ABLIM3, ABTB1, ACBD3, ACCS, ACKR3, ACOT2, ACOX1, ACSL6, ACSS2, ACYP2, ADAM17, ADAM22, ADAMTS17, ADAMTS2,
ADAMTS7, ADAMTS8, ADAMTSL4, ADAMTSL5, ADAP1, ADCK5, ADCY7, ADD2, ADNP, ADORA2A, ADPRHL1, ADPRS, ADRA1B, ADRM1, ADSL, ADSS1, AEBP2, AFAP1L2, AFF4, AFTPH, AGFG1, AGO1, AGRN, AHCYL1, AHDC1,
AHSA2P, AIFM3, AIRE, AK3, AK4, ALAD, ALCAM, ALDH5A1, ALDH6A1, ALDH7A1, ALG10B, ALG5, ALKBH2, ALPL, AMACR, AMBRA1, AMDHD1, AMFR, AMIGO3, AMPH, AMZ2, ANK1, ANKLE1, ANKRD13D, ANKRD39,
ANKRD44, ANKRD46, ANKRD52, ANKRD6, ANP32B, ANTKMT, ANTXR1, AP1G2, AP3S1, AP4E1, AP5S1, APBA2, APBB2, API5, APOO, APP, AQR, ARFGEF2, ARHGAP26, ARHGAP31, ARHGAP39, ARHGDIA, ARHGEF12, ARHGEF28, ARID5A,
ARL15, ARL2, ARL2BP, ARL5C, ARL8B, ARMC5, ARNT, ARPC3, ARRB1, ARRDC1, ASAP1, ASAP2, ASB3, ASB6, ASCL4, ASPHD1, ATAD2B, ATF7IP, ATG16L1, ATG16L2, ATG5, ATL1, ATMIN, ATOSA, ATP10D,
ATP13A1, ATP13A2, ATP5F1C, ATP5MC2, ATP6V0D1, ATP6V1D, ATP6V1G2, ATP7A, ATP7B, ATPAF2, ATRAID, ATXN1L, ATXN2L, ATXN3, ATXN7L1, AZI2, AZIN1, B3GALNT1, B3GALT6, B3GLCT, B3GNT2, B4GALNT1, B4GALNT3, B4GALT2, B4GALT4,
B4GALT6, B9D1, BACE2, BAG1, BAK1, BAMBI, BARX2, BATF3, BAZ2A, BBS10, BCL2L1, BCL2L11, BCL7C, BDH2, BECN1, BEND6, BEND7, BICDL2, BOD1L1, BOLA2, BOLA3, BOLL, BRD7, BRMS1L, BRPF3,
BRWD3, BSCL2, BTBD6, BTBD7, BTC, BTF3, BYSL, C1QBP, C1RL, C2CD5, CAB39, CACNA1H, CALB2, CALY, CAMK1D, CAMK2D, CAMTA2, CAPN1, CAPN2, CAPN5, CARM1, CASC3, CBL, CBR3, CBX2,
CBX4, CBX6, CC2D1B, CCBE1, CCDC110, CCDC122, CCDC126, CCDC138, CCDC177, CCDC59, CCDC6, CCDC62, CCDC83, CCDC85A, CCDC85B, CCDC90B, CCDC92, CCNJL, CCNY, CCSAP, CCT7, CD55, CD6, CDAN1, CDC25B,
CDC42EP2, CDC42EP3, CDC73, CDH6, CDIPT, CDK17, CDK20, CDK5R1, CDK5RAP3, CDKL5, CDR2, CDS1, CDS2, CEBPA, CEBPB, CEBPZ, CELF1, CELF5, CEMIP2, CENATAC, CENPB, CENPI, CENPS, CEP120, CEP76,
CEP85, CERK, CFAP184, CFAP43, CHD1L, CHD9, CHEK2, CHMP1A, CHRM4, CHRNA7, CHSY3, CIAO3, CIZ1, CKAP2, CKLF, CLCC1, CLDN1, CLIC4, CLIC5, CLPB, CLTB, CLU, CMTM3, CMTM6, CMYA5,
CNEP1R1, CNIH1, CNOT6L, CNTNAP3, COA7, COASY, COG2, COG5, COIL, COL11A1, COL23A1, COL27A1, COL6A2, COMMD1, COMT, COMTD1, COPG1, CORO1C, CORO2A, CORO2B, COX11, COX14, CPD, CPE, CPEB3,
CPLANE2, CPNE2, CPNE4, CPPED1, CPSF1, CPTP, CR2, CRBN, CREB3L2, CREG2, CRIPT, CRK, CRLS1, CROCC, CROT, CRTAC1, CRTC3, CRYZ, CS, CSGALNACT1, CSGALNACT2, CSNK2A2, CST6, CSTF2, CTC1,
CTCF, CTNNA1, CTNNA2, CTSA, CTSO, CTTNBP2NL, CUEDC1, CUEDC2, CUL1, CUL4A, CUL5, CUX1, CXXC5, CYB561, CYB561A3, CYB561D1, CYC1, CYLD, CYP2R1, CYRIB, DAGLA, DAPK1, DAPK2, DBNDD1, DBNL,
DCAF10, DCAF17, DCC, DCP1B, DCTN1, DCTPP1, DCUN1D3, DDB1, DDX18, DDX20, DDX24, DDX31, DDX41, DDX46, DDX47, DEF8, DEGS1, DEK, DENND10, DENND6B, DENR, DET1, DGCR6, DGKA, DGKZ,
DHFR, DHRS13, DHX16, DHX33, DHX34, DHX8, DIO3OS, DIP2B, DIRAS2, DISP3, DLEU2, DLGAP5, DLX2, DLX4, DNA2, DNAJB9, DNAJC11, DNAJC22, DNAJC27, DNLZ, DNM1, DNMBP, DNMT3B, DOP1A, DPH7,
DPM3, DPP6, DPP8, DPY19L4, DPYSL3, DRC2, DRC4, DRD5, DSTYK, DTD1, DTWD2, DTX4, DUSP1, DUSP12, DUSP16, DUSP23, DUSP28, DUSP7, DUSP8, DVL1, DYNC1LI2, DYSF, E2F5, EBF1, EBF2,
ECD, ECT2L, EDAR, EDARADD, EEF1E1, EEF2K, EEIG2, EFCAB12, EFCAB14, EHD1, EHD2, EID2, EID2B, EIF2S1, EIF3G, EIF5B, ELAC1, ELAVL4, ELMO1, ELMOD1, ELOB, ELOVL2, ELOVL7, EMC4, EMILIN2,
EML4, ENC1, ENDOD1, ENDOV, EOGT, EP400, EPDR1, EPHA1, EPHB1, EPHB3, EPS8, ERBB2, ERC2, ERFE, ERICH2, ERLIN2, ERMP1, ERN1, ERRFI1, ESCO1, ESYT1, ETAA1, ETV1, ETV5, EXOC6,
EXOG, EXOSC6, EXOSC8, EXT2, EXTL3, EZH1, F3, FA2H, FADS1, FAF1, FAF2, FAM124A, FAM133B, FAM156A, FAM171A1, FAM171A2, FAM199X, FAM20A, FAM220A, FAM222A, FAM228B, FAM3A, FAM3C, FANCA, FARP1,
FBXL9P, FBXO34, FBXO4, FBXO42, FBXO47, FBXO6, FBXO7, FCHO2, FCHSD2, FDXACB1, FECH, FGD6, FHIP2A, FIBIN, FIGNL1, FITM2, FKBP3, FLII, FLNB, FLRT3, FMNL3, FN3KRP, FNBP1, FNTA, FNTB,
FOXD2, FPGS, FRA10AC1, FRAS1, FRG1, FRMD6, FRS3, FUCA1, FUZ, FXR1, FXR2, FYTTD1, FZD3, FZD4, FZD5, G0S2, GAA, GABRA5, GALNS, GALNT10, GALNT2, GALNT4, GATA6, GATB, GCC1,
GCH1, GCLM, GDA, GDF6, GDF7, GEMIN4, GEMIN7, GET1, GFM1, GFRA2, GGA1, GGCT, GGT7, GHR, GID4, GIMAP8, GINS3, GINS4, GJA4, GJB2, GLB1, GLI2, GLRX2, GLUD1, GNA14,
GNAI1, GNAL, GNAS, GNAZ, GNG10, GNL3L, GNPTAB, GORASP2, GOSR1, GOT1L1, GOT2, GPR153, GPR160, GPR37L1, GPX8, GRAMD2B, GRHL1, GRID1, GRIK2, GRIK4, GRIN2B, GRIN3A, GRK4, GRK5, GRM1,
GSG1L, GSTCD, GSTM1, GTF2A2, GTF2H2, GTF3C4, GTPBP4, GULP1, GYS1, H2AC25, H2BC3, H4C14, HASPIN, HAUS4, HAUS8, HBEGF, HCFC2, HCN1, HCN3, HDAC10, HDDC3, HDHD3, HEBP2, HECTD1, HECTD2,
HELZ, HEY1, HID1, HIF1AN, HIGD1A, HIPK3, HJURP, HLTF, HM13, HMGA1, HNRNPD, HNRNPDL, HNRNPK, HOMER3, HOXA10, HOXA5, HOXB5, HOXB7, HOXC5, HS1BP3, HS3ST1, HSCB, HSD3B7, HSP90AA1, HTR5BP,
HTR7, HUS1, IBA57, ICAM4, IDUA, IER5L, IFFO1, IFIT2, IFT122, IFT38, IFT46, IGDCC4, IGFBP7, IGSF11, IGSF9, IKBKG, IL10RB, IL15RA, IL20RA, IL27RA, ILDR2, ING5, INPP5E, INSYN2A, INTS1,
INTS10, INTS11, INTS14, INTS7, IPO9, IQGAP2, IRAK1, IRAK2, IRF2BP2, IRF9, ITGA4, ITGA8, ITGA9, ITGB3, ITPA, ITPK1, ITPR2, IWS1, JAKMIP3, JDP2, JPT2, JRK, KANSL1L, KATNAL1, KATNBL1,
KCNA7, KCNC4, KCNF1, KCNH1, KCNH3, KCNH4, KCNH5, KCNIP1, KCNIP2, KCNJ11, KCNJ6, KCNK12, KCNK13, KCNK15, KCNV1, KCTD11, KCTD18, KCTD6, KDELR1, KDM1A, KDM3B, KDM5B, KHDRBS3, KIF1B, KIF23,
KIFAP3, KIN, KLHDC1, KLHL15, KLHL2, KLHL24, KMT5A, KNTC1, KPTN, KRTCAP2, LACC1, LAP3, LATS1, LBR, LCORL, LETMD1, LGI2, LHFPL7, LIG4, LIMD1, LIMK1, LIMK2, LIMS2, LMAN2L, LMBRD1,
LMO1, LMTK1, LMTK2, LNX2, LPAR3, LPGAT1, LRIG2, LRRC26, LRRC3, LRRC4, LRRC59, LRRC7, LRRC75A, LRRC8A, LRRC8C, LRRC8D, LRRK1, LRWD1, LSM10, LSM11, LSM4, LUZP1, LYRM9, LYSET, MAD1L1,
MAD2L2, MADCAM1, MAGI1, MAN1B1, MAN2A2, MAN2B2, MANEA, MAP1LC3B, MAP2K1, MAP2K7, MAP3K15, MAP3K5, MAP3K9, MAP4, MAP4K2, MAP4K5, MAP7, MAPK14, MAPK1IP1L, MAPK3, MAPK6, MAPK9, MAPT, MARCHF5, MARCHF7,
MARK3, MARK4, MARVELD3, MAST1, MBD1, MBD4, MC1R, MC3R, MC5R, MCM3AP, MCTP1, MCU, MDM2, MDP1, MEAF6, MED1, MED11, MED12L, MED13L, MED15, MED18, MED20, MED23, MED4, MEGF10,
MEI4, MEIS3, MELTF, MET, METTL25, METTL5, METTL8, MFHAS1, MGAT4B, MGAT5B, MGLL, MIEN1, MIF4GD, MINDY2, MIOS, MIPEP, MIR1199, MIR1247, MIR449C, MIR484, MIR718, MIR760, MIRLET7I, MIS18BP1, MLH3,
MMAA, MMD, MMP16, MMP17, MND1, MOAP1, MOB3B, MPC2, MPP7, MPPED2, MRAP2, MREG, MRM1, MRM2, MRPL11, MRPL17, MRPL23, MRPL33, MRPL34, MRPL38, MRPL39, MRPL44, MRPS16, MRPS2, MRPS26,
MRPS33, MSH3, MSL3, MSRB2, MT3, MTDH, MTHFD1L, MTHFD2, MTHFD2L, MTMR6, MTNR1A, MTUS1, MTUS2, MUS81, MYH11, MYL12A, MYL6, MYO1D, MYO1H, MYO5C, MYO9B, MYRF, N4BP2L2, NAA20, NAAA,
NABP2, NAE1, NAPRT, NARS1, NBN, NCEH1, NCK1, NCK2, NCKIPSD, NCOA1, NCOA4, NCOA5, NDFIP2, NDRG2, NDUFA3, NDUFA6, NDUFAB1, NDUFAF4, NDUFAF6, NDUFAF7, NDUFB10, NDUFB7, NDUFC1, NDUFS2, NECAB2,
NECAP1, NECAP2, NECTIN2, NEK3, NELL2, NEMP2, NEU1, NFKBIA, NFS1, NFYA, NGDN, NHLRC1, NIFK, NIN, NIPAL1, NIPSNAP2, NKAIN4, NKD2, NKIRAS2, NLE1, NME1, NME6, NOB1, NOC3L, NOL11,
NOL4, NOL7, NOL9, NOM1, NOMO1, NOP10, NOP14, NOS1AP, NOTUM, NPAS2, NPEPL1, NPFF, NPTX2, NPTXR, NPY1R, NR1I4, NR2C1, NR6A1, NRG2, NRXN1, NSFL1C, NSMCE1, NSMCE2, NSMCE4A, NSUN7,
NT5C, NTNG1, NUB1, NUDT1, NUDT12, NUDT17, NUDT4, NUDT8, NUP205, NUP210, NUS1, NXN, NXPE3, NXPH3, OARD1, OCRL, OLFML2A, OMA1, ORAI3, OSBPL3, OTUD3, OVCA2, OXCT1, OXR1, P2RY1,
P3H2, P4HA1, P4HA3, PABPC4, PAFAH1B1, PAFAH1B3, PAFAH2, PAIP1, PAIP2, PALM, PALM2AKAP2, PALS2, PANK2, PAQR8, PARD3, PARL, PARM1, PCBD2, PCBP2, PCDHAC1, PCDHB2, PCDHGA10, PCDHGA11, PCDHGB6, PCDHGB7,
PCDHGC3, PCED1A, PCED1B, PCGF6, PCID2, PCMTD1, PCNT, PCNX1, PCP4, PCSK7, PCYT1A, PDE5A, PDE7B, PDGFRL, PDIK1L, PDK1, PDLIM7, PDPK1, PDRG1, PDS5B, PDZD9, PEAR1, PEG10, PEG13, PEX11B,
PEX5L, PFKL, PFN4, PGAM5, PGGHG, PHF19, PHLDA1, PHLDB2, PIEZO2, PIF1, PIGC, PIGF, PIGO, PIK3C2B, PIKFYVE, PINK1, PIP5K1C, PIR, PITHD1, PKIG, PKNOX2, PLA2G2C, PLA2G4E, PLAA, PLCB1,
PLCB3, PLD2, PLEC, PLEKHG1, PLEKHG2, PLEKHG3, PLPP3, PLPP5, PLXDC2, PLXNA1, PLXNA4, PML, PMPCB, PNISR, POGLUT3, POLD1, POLDIP3, POLM, POLR1F, POLR2C, POLR2H, POLR2J, POLR3A, POLR3C, POLR3E,
POM121, PON2, POP5, POPDC3, POU2F1, PPA2, PPARD, PPARGC1B, PPEF2, PPFIBP2, PPIF, PPM1F, PPP1CA, PPP1CC, PPP1R14A, PPP1R9B, PPP2CB, PPP6R1, PPRC1, PPT2, PRADC1, PRDM1, PRDX1, PREP, PRKAB1,
PRKAG3, PRKCE, PRKCH, PRKCI, PRMT2, PRMT3, PROK2, PRPF18, PRR13, PRRC2C, PRSS41, PRSS57, PRTG, PSMC4, PSMC6, PSMD11, PSMD6, PSMD7, PSMD8, PSTK, PTGR3, PTHLH, PTP4A2, PTPN7, PTPN9,
PTPRD, PTPRE, PTPRM, PTPRU, PTPRVP, PTS, PUM1, PXN, PXYLP1, R3HCC1, R3HCC1L, RAB12, RAB28, RAB29, RAB2B, RAB32, RAB3IP, RAB4B, RABGGTA, RAD51AP2, RAD51D, RAD54B, RADIL, RAE1, RAI1,
RALA, RALY, RAMP1, RANBP9, RAPGEF1, RARA, RARS1, RASAL1, RASAL2, RASGEF1B, RASGEF1C, RAVER2, RBM15B, RBM17, RBM45, RBM48, RBPJL, RCAN3, RCBTB1, RCC1, RCC2, RCE1, RDH10, RDH11, RDH14,
RELT, RETREG2, REXO1, RFC1, RFC2, RFC3, RFESD, RFFL, RFLNB, RFWD3, RFX8, RGCC, RGL2, RGS6, RGS9, RHBDF1, RHOF, RHOT1, RHOT2, RHOU, RHOV, RIF1, RIN1, RIN3, RINT1,
RIPOR1, RMI1, RMI2, RNASEL, RND3, RNF103, RNF115, RNF122, RNF14, RNF144A, RNF150, RNF170, RNF214, RNF216, RNF217, RNF8, RNLS, RNPC3, RNPEPL1, RO60, ROMO1, ROR1, RORA, RPGR, RPL10A,
RPL11, RPL26, RPL27, RPL30, RPL36, RPL36A, RPL37, RPL5, RPL7, RPLP0, RPP14, RPP25L, RPRM, RPS14, RPS15, RPS17, RPS20, RPS26, RPS3A, RPS4Y2, RRAGA, RRAGB, RRP1, RRP9, RRS1,
RSAD1, RSF1, RTCA, RTN4R, RUFY2, RUFY4, RUNX2, RUSC2, RWDD3, RYR2, SAAL1, SACK1D, SAP25, SARS2, SAT1, SBF2, SBK2, SCAF11, SCAF4, SCAF8, SCAI, SCAP, SCARA5, SCARB2, SCG3,
SCLT1, SCLY, SCMH1, SCN8A, SCNN1G, SCPEP1, SCRN2, SDF2L1, SDK1, SEC24B, SECISBP2, SELENOM, SEMA3D, SEMA3E, SEMA5B, SENP3, SERINC3, SERPINB9, SETD2, SETX, SEZ6, SF3A3, SF3B2, SFN, SFR1,
SFRP1, SFSWAP, SFT2D1, SFXN2, SFXN3, SGCE, SGPL1, SGSM1, SH3BGRL3, SH3BP1, SH3BP5, SH3GL1, SH3GLB1, SH3GLB2, SH3RF1, SHISA2, SHLD2, SHROOM2, SIAH2, SIK2, SIK3, SIMC1, SLAIN2, SLC12A2, SLC13A5,
SLC16A10, SLC16A6, SLC22A15, SLC22A23, SLC22A4, SLC25A16, SLC25A22, SLC25A33, SLC25A37, SLC25A38, SLC25A45, SLC26A6, SLC29A3, SLC30A5, SLC35B2, SLC35E4, SLC35F1, SLC35F4, SLC36A1, SLC37A1, SLC37A2, SLC39A8, SLC40A1, SLC45A1, SLC46A3,
SLC47A2, SLC48A1, SLC4A2, SLC52A3, SLC5A6, SLC61A1, SLC75A1, SLC9A1, SLITRK5, SLX1B, SMAP2, SMARCC2, SMARCD1, SMIM1, SMIM12, SMIM13, SMIM15, SMIM8, SNAI1, SNAI2, SNAPC5, SNAPIN, SNCB, SNHG11, SNHG6,
SNHG7, SNHG8, SNORA24, SNORA44, SNORA61, SNPH, SNRPD1, SNRPE, SNTG1, SNX11, SNX16, SNX18, SNX21, SNX24, SNX33, SNX7, SNX9, SORBS1, SORCS2, SORL1, SOX8, SPAG1, SPART, SPC24, SPHKAP,
SPIN1, SPNS1, SPNS2, SPOCK1, SPR, SPRED2, SPRYD4, SQSTM1, SRD5A3, SRF, SRGAP3, SRP9, SRRM1, SRSF12, SRXN1, ST6GAL1, ST6GALNAC5, STAG1, STAG2, STEAP1, STIMATE, STIP1, STK4, STOML1, STOX1,
STT3B, STX1B, STXBP1, STXBP4, STXBP5, SUDS3, SUFU, SULF2, SUMO1, SUMO3, SWAP70, SWSAP1, SYBU, SYCP2, SYN3, SYNGR1, SYNJ2, SYNM, SYT6, SYT7, TAB1, TACR1, TADA2B, TAF1C, TAF8,
TAF9, TAFA2, TAFA3, TAGLN2, TAMM41, TAP2, TARS3, TBC1D2, TBC1D30, TBC1D4, TBC1D7, TBC1D9B, TBL1XR1, TBX3, TCAM1P, TCEA2, TCERG1, TCHP, TCTN3, TDRKH, TEKT5, TEN1, TENM4, TENT5B, TESK1,
TEX10, TEX261, TFB1M, TFEB, TGFA, TGFB1, TGFBR3, TGM2, THAP11, THEM6, THOC1, THRA, THUMPD2, THY1, TICAM1, TIGD2, TIMCC, TIMP2, TINF2, TIRAP, TJP2, TLR3, TMC7, TMED2, TMEFF2,
TMEM106C, TMEM109, TMEM117, TMEM126A, TMEM132C, TMEM132E, TMEM147, TMEM14A, TMEM164, TMEM17, TMEM170A, TMEM191C, TMEM196, TMEM200A, TMEM201, TMEM208, TMEM220, TMEM232, TMEM237, TMEM242, TMEM44, TMEM59, TMEM63B, TMEM65, TMEM67,
TMEM70, TMEM74B, TMOD1, TMOD4, TMPPE, TNFAIP3, TNFRSF21, TNFSF12, TNKS, TNR, TNRC18, TNS3, TOMM20L, TOMM22, TOMM5, TONSL, TOR1AIP1, TOR2A, TPD52L1, TPGS2, TPH2, TPPP3, TPR, TPRKB, TRAF3IP3,
TRAF4, TRAF6, TRAM1, TRAM1L1, TRAPPC2L, TRAPPC3, TRAPPC5, TREX1, TRIM27, TRIM69, TRIM71, TRIP4, TRMT1L, TRPC4AP, TRPM3, TRPM5, TRRAP, TSFM, TSG101, TSHZ2, TSTD3P, TTC17, TTC19, TTC34, TTC5,
TTC7A, TTC7B, TTLL13, TTLL4, TTPAL, TTYH1, TUBA1A, TUBA1C, TUBB2A, TUBGCP4, TXNIP, TXNRD2, TXNRD3, UACA, UBE2D1, UBE2E3, UBE2F, UBE2I, UBE2L3, UBE2N, UBE2O, UBE2QL1, UBE2R2, UBE3A, UBE3D,
UBL4A, UBQLN4, UBR7, UBTD2, UBXN10, UBXN6, UCHL3, UCHL5, UFC1, UFL1, UGGT2, UIMC1, UNC45A, UNC5B, UNC5C, UNC79, UQCC5, UQCRC1, UQCRC2, USP1, USP2, USP27X, USP42, USP46, USP47,
USP51, USP9X, UTP25, UTP6, VAMP1, VARS2, VAV3, VEZT, VLDLR, VPS16, VPS18, VPS25, VPS36, VPS37D, VPS4A, VSTM5, VSX2, VTI1A, VWA8, WAC, WDR18, WDR38, WDR41, WDR5, WDR70,
WDR81, WDSUB1, WFS1, WIF1, WNK2, WNT1, WNT11, WRAP53, WWC2, XRCC5, XTBD1, XYLB, YDJC, YIPF1, YIPF4, YIPF6, YPEL2, YRDC, YTHDC2, YTHDF2, YY1, ZBTB1, ZBTB33, ZBTB34, ZBTB39,
ZBTB45, ZBTB8A, ZC3H10, ZC3H12B, ZC3H14, ZC3H15, ZC3H3, ZC3H7A, ZC3H8, ZCCHC4, ZCWPW1, ZDHHC18, ZEB2, ZFC3H1, ZFP2, ZFP41, ZFP64, ZFP90, ZFP91, ZFR, ZNF148, ZNF638, ZNG1A, ZPBP, ZSCAN29,
ZSWIM7, ZZZ3
